microRNA set: DMXL1
Species: Homo sapiens
Database: miEAA, miRTarBase mature

microRNAs (45):
hsa-miR-1250-3p, hsa-miR-4662a-3p, hsa-miR-362-3p, hsa-miR-4435, hsa-miR-223-5p, hsa-miR-329-3p, hsa-miR-4775, hsa-miR-92a-3p, hsa-miR-197-3p, hsa-miR-629-5p, hsa-miR-145-5p, hsa-miR-5010-3p, hsa-miR-4716-5p, hsa-miR-4755-3p, hsa-miR-579-3p, hsa-miR-548s, hsa-miR-4735-5p, hsa-miR-335-5p, hsa-miR-3149, hsa-miR-4328, hsa-miR-335-3p, hsa-miR-4781-3p, hsa-miR-590-3p, hsa-miR-153-5p, hsa-miR-508-5p,
hsa-miR-6832-5p, hsa-miR-8055, hsa-miR-586, hsa-miR-8485, hsa-miR-3145-5p, hsa-miR-4701-5p, hsa-miR-122-5p, hsa-miR-3941, hsa-miR-411-5p, hsa-miR-129-5p, hsa-miR-3187-3p, hsa-miR-5195-3p, hsa-miR-3692-3p, hsa-miR-603, hsa-miR-588, hsa-miR-5696, hsa-miR-6839-3p, hsa-miR-2113, hsa-miR-9-5p, hsa-miR-664b-3p
